# protein propionyltransferase activity

Organism: Bos taurus
Source: Gene Ontology annotations
Aspect: molecular function
Evidence codes: IEA electronic annotation

Catalysis of the reaction: propionyl-CoA + lysine in peptide = CoA + N-propionyl-lysine-peptide.

Genes annotated directly (2):
- EP300 (E1A binding protein p300): enables, IEA
- KAT8 (lysine acetyltransferase 8): enables, IEA

Identifier: GO:0061920
Parent terms: is a acyltransferase activity, transferring groups other than amino-acyl groups
